Organism: Xenopus laevis
Source: Gene Ontology annotations
Aspect: biological process
Evidence codes: IEA electronic annotation

Genes annotated directly (1):
- ndufaf6.L (NADH:ubiquinone oxidoreductase complex assembly factor 6 L homeolog): acts upstream of or within, IEA

GO term: carotene metabolic process
The chemical reactions and pathways involving carotenes, hydrocarbon carotenoids.
Identifier: GO:0016119
Synonyms: carotene metabolism
Parent terms: is a terpene metabolic process
